Organism: Homo sapiens
Source: Harmonizome dataset CTD Gene-Disease Associations
Set type: disease
Association: gene-disease associations by manual literature curation
Measurement: association by literature curation

Genes (197):
BMP4, AIP, PRL, FSHB, LHB, BMP7, IGF1, GREB1, GH1, IGF2, PGR, EGR3, TP53, NR1I2, COMT, TGFB1, PCNA, AR, MKI67, ESR2, FAS, BAD, TFRC, SREBF1, VEGFA,
ADIPOQ, TSC22D1, STAR, TH, ESR1, DRD2, CYP1B1, CAMK4, CDKN1A, CYP3A4, INS, MMD2, SLC2A4, CASP3, EIF4EBP1, CYP19A1, TFF1, IGF1R, SDC2, FABP4, NR3C1, MMP3, CSHL1, SFN, NRIP1,
LHCGR, DHRS3, HOXA10, ACP5, KLK2, CEBPA, BAX, GAL, IGFBP3, GINS3, ASS1, SULT1E1, CCK, GDNF, NGF, MAP2K1, SOCS2, CCND1, DNMT3A, CAMK2A, CD36, CYP11A1, UGT2B7, ANXA3, HSF1,
KLF9, CEBPB, IGFBP2, RBM24, PCP4, EGFR, NCOA1, HMGB2, ABCG2, ITPR1, B2M, LPL, CYP1A2, CXCL10, PPP1R2, CDKN1C, INHBA, CYP17A1, PRLR, BGLAP, FOS, KLK3, NFKB1, NR1I3, MAPK3,
GADD45G, SPARC, CREBBP, MAPK1, SELP, ELOVL2, SIAH2, BLNK, UGT1A1, NFE2L1, OLFM1, CALR, HSD11B1, INMT, BDNF, S100A8, CA2, GPX2, SULT1A3, RARA, RHOA, DSC2, CYP2E1, ACADS, HSD17B12,
CCL8, MKNK2, PCSK6, LPO, TNF, CCNG1, SLC6A3, INHA, GSK3B, UBB, AGR2, CTNNB1, LEP, DNMT1, WFDC2, BSG, LOXL1, PAK1, HOXA1, CYP2B6, SOCS3, SMC2, PPARG, NOS2, ESRRA,
ACSL5, IGFBP1, PDZK1, LEPR, EEF1G, ATF4, WARS1, PRIM1, CAV1, CYP1A1, CD14, HNF1A, DDIT4, CDT1, PTCH1, CKS1B, GSTM1, CTSD, INHBB, ADH1A, COL1A2, S100G, HSP90AA1, BMP6, PRKCD,
HOMER1, BCL3, NR2F2, TFPI, SLC1A4, CPXM2, NR5A2, GFAP, SOCS1, EGR1, COL6A3, RASD1, RPL6, STAT3, SOD2, CSF1R, NPVF, WNT7B, IL1A, CEACAM1, SPC25, KRT10

Gene set: Prolactinoma
OMIM mapping confirmed by DO. [SN]. (Human Disease Ontology, DOID_5394)
Link: http://ctdbase.org/detail.go?type=disease&acc=MESH:D015175
